Organism: Homo sapiens
Source: Enrichr library Rare Diseases GeneRIF ARCHS4 Predictions
Set type: genes associated with a disease
Resource: https://www.ncbi.nlm.nih.gov/gene/about-generif

Genes (200):
LAMB2, PXDN, COL5A2, SLC12A4, TSPAN9, LOXL2, SMTN, FERMT2, CD248, IGFBP4, LAMB1, LOXL1, PDGFRB, TFE3, OSMR, RPS6KA2, ABL1, NID1, CALU, KIRREL1, TLN1, MYH9, LAMC1, POFUT2, GPR107,
ITGB1, ZBTB47, SDF4, NOMO1, CHPF, COL5A1, CYTH3, TMEM184B, FKBP9, PARVA, FBLN2, ARHGEF17, VEGFC, COL4A2, KIF1C, HEG1, SH3PXD2B, ITGB5, SH3BP4, COL6A3, ANKRD52, NTN4, SELENON, LMO7, NID2,
TIMP2, COL3A1, CAVIN1, PLOD1, SETD7, ADAMTS2, PCOLCE, LTBP1, ADAMTS7, DDR2, ZCCHC24, JCAD, RAB11FIP5, SHC1, MRC2, CCDC80, GPC1, ADGRA2, MYL9, HTRA1, SH3PXD2A, FSTL1, MMP2, TTYH3, PVR,
ANO6, CRTAP, KANK2, SLC39A13, SCARF2, CCN2, CD276, TPM4, CKAP4, CDC42BPB, SYDE1, SERPINH1, PLXNA1, NOTCH2, ATP2B4, WDR1, CRIM1, ARHGAP35, GNG12, CDH11, CALD1, RCN3, ACTN1, DAG1, TSPAN4,
FNDC3B, TAGLN, GALNT2, EXT1, CLMP, MYOF, CNOT12, VASN, TRAM2, FBLN5, TRIO, MFGE8, SPARC, CTNNA1, LAMA4, WNT5B, LMNA, LAMP1, TAOK2, MYO1C, ITGA11, COPZ2, ANGPTL2, STC2, H6PD,
SSC5D, CD151, PCDHGB5, SEC61A1, SASH1, RRAS, PTK7, THBS1, COL1A2, CLIC4, NEK7, CREB3L1, ZC3H7B, EHD2, SKI, PLXNB2, GAS6, LASP1, DKK3, FRMD6, PRRX1, HDLBP, CHPF2, EFEMP2, CTIF,
ADAM9, COL1A1, MAP4, NDST1, TUBB6, MRGPRF, COL16A1, COL12A1, PXDC1, EPAS1, NFE2L1, CTHRC1, TNS3, ARHGEF11, ZDHHC5, PALM2AKAP2, EXT2, NIBAN2, MXRA8, AFAP1, LRP1, BMP1, FKBP10, DAPK3, SLC39A7,
ZNF469, FN1, VCL, COL6A2, TEAD1, EVC, RRBP1, TPM2, MPRIP, KIF13A, EMILIN1, ECE1, MMP14, COL6A1, BCAR1, PDLIM7, LOX, NUCB1, FLNA, FBN1, SNX33, ITGBL1, MARVELD1, ATRN, LTBP2

Set: Syncamptodactyly scoliosis
